ZNF419 (zinc finger protein 419)
Homo sapiens, GTRD 20.06

Method: at least one ChIP-seq meta-cluster of the factor in the promoter, -1000 to +100 bp from the transcription start site

Bound genes (9):
ANO8, BCKDHA, ENSG00000230021, ENSG00000263963, EXOSC5, GLYATL1, GTPBP3, MTCO3P12, MTND5P11
